Organism: Homo sapiens
Source: Institute of Bioinformatics, Enrichment Map gene sets

Genes (97):
- AHR (aryl hydrocarbon receptor)
- APPL1 (adaptor protein, phosphotyrosine interacting with PH domain and leucine zipper 1)
- BAG1 (BAG cochaperone 1)
- BRCA1 (BRCA1 DNA repair associated)
- BRINP1 (BMP/retinoic acid inducible neural specific 1)
- CALR (calreticulin)
- CASP3 (caspase 3)
- CASP8 (caspase 8)
- CCND1 (cyclin D1)
- CCND3 (cyclin D3)
- CCNE1 (cyclin E1)
- CCNH (cyclin H)
- CDC25B (cell division cycle 25B)
- CDC37 (cell division cycle 37, HSP90 cochaperone)
- CDK7 (cyclin dependent kinase 7)
- CDK9 (cyclin dependent kinase 9)
- CEBPA (CCAAT enhancer binding protein alpha)
- DDC (dopa decarboxylase)
- EFCAB6 (EF-hand calcium binding domain 6)
- EGFR (epidermal growth factor receptor)
- EP300 (EP300 lysine acetyltransferase)
- ETV5 (ETS variant transcription factor 5)
- FHL2 (four and a half LIM domains 2)
- FLNA (filamin A)
- FOXA1 (forkhead box A1)
- GSK3B (glycogen synthase kinase 3 beta)
- GTF2F1 (general transcription factor IIF subunit 1)
- GTF2F2 (general transcription factor IIF subunit 2)
- HDAC1 (histone deacetylase 1)
- HSP90B1 (heat shock protein 90 beta family member 1)
- HSPA5 (heat shock protein family A (Hsp70) member 5)
- HSPA8 (heat shock protein family A (Hsp70) member 8)
- HSPB1 (heat shock protein family B (small) member 1)
- IL6ST (interleukin 6 cytokine family signal transducer)
- JUN (Jun proto-oncogene, AP-1 transcription factor subunit)
- KAT2B (lysine acetyltransferase 2B)
- KAT5 (lysine acetyltransferase 5)
- KAT7 (lysine acetyltransferase 7)
- LPXN (leupaxin)
- MAGEA11 (MAGE family member A11)
- MDM2 (MDM2 proto-oncogene)
- NCOA1 (nuclear receptor coactivator 1)
- NCOA6 (nuclear receptor coactivator 6)
- NCOR2 (nuclear receptor corepressor 2)
- NELFCD (negative elongation factor complex member C/D)
- NONO (non-POU domain containing octamer binding)
- NR0B2 (nuclear receptor subfamily 0 group B member 2)
- NR2C2 (nuclear receptor subfamily 2 group C member 2)
- NSD2 (nuclear receptor binding SET domain protein 2)
- PA2G4 (proliferation-associated 2G4)
- PAK6 (p21 (RAC1) activated kinase 6)
- PARK7 (Parkinsonism associated deglycase)
- PARP1 (poly(ADP-ribose) polymerase 1)
- PATZ1 (POZ/BTB and AT hook containing zinc finger 1)
- PELP1 (proline, glutamate and leucine rich protein 1)
- PIAS1 (protein inhibitor of activated STAT 1)
- PIK3R1 (phosphoinositide-3-kinase regulatory subunit 1)
- PNRC1 (proline rich nuclear receptor coactivator 1)
- POU2F1 (POU class 2 homeobox 1)
- PRKD1 (protein kinase D1)
- PRMT1 (protein arginine methyltransferase 1)
- PSMC3IP (PSMC3 interacting protein)
- PTEN (phosphatase and tensin homolog)
- PXN (paxillin)
- RAC3 (Rac family small GTPase 3)
- RAN (RAN, member RAS oncogene family)
- RANBP9 (RAN binding protein 9)
- RB1 (RB transcriptional corepressor 1)
- RBAK (RB associated KRAB zinc finger)
- RCHY1 (ring finger and CHY zinc finger domain containing 1)
- RELA (RELA proto-oncogene, NF-kB subunit)
- RNF4 (ring finger protein 4)
- RUNX2 (RUNX family transcription factor 2)
- SENP1 (SUMO specific peptidase 1)
- SF1 (splicing factor 1)
- SIN3A (SIN3 transcription regulator family member A)
- SLC25A4 (solute carrier family 25 member 4)
- SMAD4 (SMAD family member 4)
- SP1 (Sp1 transcription factor)
- SPDEF (SAM pointed domain containing ETS transcription factor)
- SRC (SRC proto-oncogene, non-receptor tyrosine kinase)
- SRY (sex determining region Y)
- STAT3 (signal transducer and activator of transcription 3)
- STUB1 (STIP1 homology and U-box containing protein 1)
- SVIL (supervillin)
- TCF4 (transcription factor 4)
- TGFB1I1 (transforming growth factor beta 1 induced transcript 1)
- TGIF1 (TGFB induced factor homeobox 1)
- TLE5 (TLE family member 5, transcriptional modulator)
- TMF1 (TATA element modulatory factor 1)
- TRIM68 (tripartite motif containing 68)
- UBE2I (ubiquitin conjugating enzyme E2 I)
- UXT (ubiquitously expressed prefoldin like chaperone)
- VIP (vasoactive intestinal peptide)
- XRCC5 (X-ray repair cross complementing 5)
- ZMIZ1 (zinc finger MIZ-type containing 1)
- ZMIZ2 (zinc finger MIZ-type containing 2)

Pathway: AndrogenReceptor
